Organism: Rattus norvegicus
Source: Gene Ontology annotations
Aspect: molecular function
Evidence codes: IEA electronic annotation; ISO sequence orthology; ISS sequence or structural similarity

Genes annotated directly (4):
- B3galt6 (Beta-1,3-galactosyltransferase 6): enables, ISO
- Ugt3a1 (UDP glycosyltransferase family 3 member A1): enables, IEA
- B4galt1 (beta-1,4-galactosyltransferase 1): enables, ISS; ISO
- B4galt4 (beta-1,4-galactosyltransferase 4): enables, ISS; IEA; ISO

Further genes annotated to more specific terms (24):
Ggta1, C1galt1, A3galt2, B3galt5, B3galt2, Abo3, B3galnt1, Colgalt1, B4galt6, B4galt7, A4galt, Glt6d3, Lalba, B3galt4, B3galt1, B4galt2, Wdfy3, Plod3, B4galt5, Abo, Qtgal, Ugt8, Colgalt2, B4galt3

GO term: UDP-galactosyltransferase activity
Catalysis of the transfer of a galactose group from UDP-galactose to an acceptor molecule.
Identifier: GO:0035250
Parent terms: is a UDP-glycosyltransferase activity; is a galactosyltransferase activity
Child terms with annotated genes: beta-N-acetylglucosaminylglycopeptide beta-1,4-galactosyltransferase activity (6); N-acylsphingosine galactosyltransferase activity (1); N-acetyllactosamine synthase activity (5); fucosylgalactoside 3-alpha-galactosyltransferase activity (2); lactose synthase activity (3); UDP-galactose:glucosylceramide beta-1,4-galactosyltransferase activity (3); N-acetyl-beta-D-glucosaminide beta-(1,3)-galactosyltransferase activity (5); N-acetylgalactosaminide beta-1,3-galactosyltransferase activity (1); xylosylprotein 4-beta-galactosyltransferase activity (1); galactosylxylosylprotein 3-beta-galactosyltransferase activity (1); N-acetyllactosaminide 3-alpha-galactosyltransferase activity (3); ganglioside galactosyltransferase activity (1); procollagen galactosyltransferase activity (3); lactosylceramide 4-alpha-galactosyltransferase activity (1); tRNA-queuosine(34) galactosyltransferase activity (1)
